riboflavin synthase activity
Candidozyma auris, Gene Ontology annotations

Catalysis of the reaction: 2 6,7-dimethyl-8-(1-D-ribityl)lumazine + H+ = 5-amino-6-(D-ribitylamino)uracil + riboflavin.

Identifier: GO:0004746
Synonyms: vitamin B2 synthase activity
Parent terms: is a transferase activity, transferring alkyl or aryl (other than methyl) groups
Aspect: molecular function
Evidence codes: IEA electronic annotation

Genes annotated directly (2):
- B9J08_004158: enables, IEA
- CJI97_001126: enables, IEA
